# PMC6821139-pgen.1008401.s002.xlsx-Up-regulated heatmap-Human Blastx Name

Organism: Homo sapiens
Source: Enrichr library Rummagene signatures
Set type: gene sets mined from supplementary tables of open-access papers
Resource: https://rummagene.com/

Labelled up (24):
LCOR, FZD5, EYA1, HIVEP2, OTP, FGFR3, ZIC2, WFIKKN2, PPP1R3D, RAB2B, FZD4, PXDN, RHBDL3, GIN1, IRX6, LEF1, SFRP5, OTX1, KCNMA1, PKNOX2, FGFRL1, ZIC3, TACR3, LHX2

Study: PMC6821139
